# gga-miR-6634-5p

Organism: Gallus gallus
Source: miRDB v6.0
Method: targets predicted by MirTarget, scored from 50 to 100; a score above 80 is most likely real

Predicted targets, score 80 to 90 (43):
ABHD6, ADAMTS3, AGPAT1, ASTN1, CAPN9, CD8A, CHIR1AB17, CHPT1, CIAPIN1, DHH, DOT1L, FKBP9, GAPVD1, HIPK2, HMOX2, INSIG2, ITPRIP, KPNA4, KRAS, LOC101751271, MAP3K13, METTL24, MLIP, MTPAP, PDC,
PGK2, PRKCE, PROZ, RASGEF1A, RASSF7, RD3, RTN4RL1, SEH1L, SGK3, SLC44A5, SSBP2, TAOK1, TCERG1L, TMEM9B, TRAIL-LIKE, VKORC1L1, ZBED4, ZNF507

Predicted targets, score 90 to 100 (10):
- ZNHIT3 (zinc finger HIT-type containing 3)
- KCNQ2 (potassium voltage-gated channel subfamily Q member 2)
- SETD4 (SET domain containing 4)
- POMGNT1 (protein O-linked mannose N-acetylglucosaminyltransferase 1 (beta 1,2-))
- PEX7 (peroxisomal biogenesis factor 7)
- SMOC1 (SPARC related modular calcium binding 1)
- DAB2IP (DAB2 interacting protein)
- MAU2 (MAU2 sister chromatid cohesion factor)
- DNAJC13 (DnaJ heat shock protein family (Hsp40) member C13)
- ARSK (arylsulfatase family member K)

Transcript models since retired from RefSeq, score 80 or more (30):
XM_015288712, XM_015299087, XM_015275443, XM_004947102, XM_015295378, XM_004945799, XM_015279399, XM_015279397, XM_015296635, XM_015300488, XM_004937848, XM_004935336, XM_429708, XM_015302129, XM_015299414, XM_015288711, XM_015296636, XM_015296639, XM_004944775, XM_015296637, XM_004947099, XM_004934934, XM_015297556, XM_015272717, XM_015286723,
XM_015293116, XM_004947100, XM_004938087, XM_015283865, XM_015293616
